Phenotype: response to oxidative stress
Species: Danio rerio
Database: ZFIN single-gene phenotypes, by affected structure or process
Description: Any process that results in a change in state or activity of a cell or an organism (in terms of movement, secretion, enzyme production, gene expression, etc.) as a result of oxidative stress, a state often resulting from exposure to high levels of reactive oxygen species, e.g. superoxide anions, hydrogen peroxide (H2O2), and hydroxyl radicals.
Identifier: GO:0006979
Parent terms: is a response to stress
Child terms with annotated genes: cellular response to oxidative stress (1)
Aspect: biological process

Genes whose perturbation gives this phenotype (1):
- selenoh (selenoprotein H): (process quality) selenoh<hi2737Tg/hi2737Tg> ZDB-PUB-160903-3

Further genes annotated to more specific terms (1):
gba1
